Set: Overweight, obesity and other hyperalimentation
Species: Homo sapiens
Database: Enrichr library PheWeb 2019
Set type: genes mapped to variants associated with a trait
Resource: http://pheweb.sph.umich.edu/

Genes (35):
AGTR1 ALK BACH1 C4orf33 CXADR DAPK1 DLGAP2 DSCAM ELOVL6 EYS FIP1L1 FTO HS6ST3 LINC03042 LNX1 MAP3K8 MYH10 NDST3 NEGR1 NTM OSBPL10 OTOL1 PPP1R3A PPP4R1L PRSS12
PTPRS RAB22A RFC3 SIPA1L2 SLITRK2 SPOCK3 TCL1B TSNARE1 XTBD1 ZNF169
